microRNA set: NONMMUG005914
Species: Mus musculus
Database: miEAA, NPInter mature

microRNAs (4):
mmu-miR-6395, mmu-miR-6240, mmu-miR-382-5p, mmu-miR-544-5p
